Organism: Homo sapiens
Source: miEAA, miRTarBase mature

microRNAs (1):
- hsa-miR-330-5p

microRNA set: TYR
